Organism: Gallus gallus
Source: Gene Ontology annotations
Aspect: biological process
Evidence codes: IEA electronic annotation; ISS sequence or structural similarity

Genes annotated directly (2):
- MED1 (mediator complex subunit 1): involved in, ISS; IEA
- NME2 (NME/NM23 nucleoside diphosphate kinase 2): involved in, ISS

Genes annotated directly: involved in, IEA (10):
- COPS3 (COP9 signalosome subunit 3)
- DSP (desmoplakin)
- ETV4 (ETS variant 4)
- MACROH2A2 (macroH2A.2 histone)
- NCOA3 (nuclear receptor coactivator 3)
- NUMA1 (nuclear mitotic apparatus protein 1)
- PKP1 (plakophilin 1)
- PRKCH (protein kinase C eta)
- SFN (stratifin)
- VDR (vitamin D (1,25- dihydroxyvitamin D3) receptor)

GO term: positive regulation of keratinocyte differentiation
Any process that activates or increases the frequency, rate or extent of keratinocyte differentiation.
Identifier: GO:0045618
Synonyms: up regulation of keratinocyte differentiation; up-regulation of keratinocyte differentiation; upregulation of keratinocyte differentiation
Parent terms: is a positive regulation of epidermal cell differentiation; is a regulation of keratinocyte differentiation; is a positive regulation of multicellular organismal process
Regulates: positively regulates keratinocyte differentiation
